DG(20:2(11Z,14Z)/20:3(8Z,11Z,14Z)/0:0)
Homo sapiens, Harmonizome dataset HMDB Metabolites of Enzymes

Link: http://www.hmdb.ca/metabolites/HMDB07430
Set type: metabolite
Association: protein-metabolite associations by manual literature curation
Measurement: association by literature curation

Genes (120):
- AGK (acylglycerol kinase)
- AKAP13 (A-kinase anchoring protein 13)
- ARAF (A-Raf proto-oncogene, serine/threonine kinase)
- ARHGAP29 (Rho GTPase activating protein 29)
- ARHGAP45 (Rho GTPase activating protein 45)
- ARHGEF2 (Rho/Rac guanine nucleotide exchange factor 2)
- ARHGEF28 (Rho guanine nucleotide exchange factor 28)
- AWAT1 (acyl-CoA wax alcohol acyltransferase 1)
- AWAT2 (acyl-CoA wax alcohol acyltransferase 2)
- BRAF (B-Raf proto-oncogene, serine/threonine kinase)
- CDC42BPA (CDC42 binding protein kinase alpha)
- CDC42BPB (CDC42 binding protein kinase beta)
- CDC42BPG (CDC42 binding protein kinase gamma)
- CDIPT (CDP-diacylglycerol--inositol 3-phosphatidyltransferase)
- CDS1 (CDP-diacylglycerol synthase 1)
- CDS2 (CDP-diacylglycerol synthase 2)
- CEL (carboxyl ester lipase)
- CHN1 (chimerin 1)
- CHN2 (chimerin 2)
- CHPT1 (choline phosphotransferase 1)
- CIT (citron rho-interacting serine/threonine kinase)
- DAGLA (diacylglycerol lipase alpha)
- DAGLB (diacylglycerol lipase beta)
- DEF8 (differentially expressed in FDCP 8 homolog)
- DGAT1 (diacylglycerol O-acyltransferase 1)
- DGAT2 (diacylglycerol O-acyltransferase 2)
- DGAT2L6 (diacylglycerol O-acyltransferase 2 like 6)
- DGKA (diacylglycerol kinase alpha)
- DGKB (diacylglycerol kinase beta)
- DGKD (diacylglycerol kinase delta)
- DGKE (diacylglycerol kinase epsilon)
- DGKG (diacylglycerol kinase gamma)
- DGKH (diacylglycerol kinase eta)
- DGKI (diacylglycerol kinase iota)
- DGKK (diacylglycerol kinase kappa)
- DGKQ (diacylglycerol kinase theta)
- DGKZ (diacylglycerol kinase zeta)
- GAL3ST1 (galactose-3-O-sulfotransferase 1)
- GMIP (GEM interacting protein)
- KSR1 (kinase suppressor of ras 1)
- KSR2 (kinase suppressor of ras 2)
- LIPC (lipase C, hepatic type)
- LIPE (lipase E, hormone sensitive type)
- LIPF (lipase F, gastric type)
- LIPG (lipase G, endothelial type)
- LPL (lipoprotein lipase)
- MOGAT1 (monoacylglycerol O-acyltransferase 1)
- MOGAT2 (monoacylglycerol O-acyltransferase 2)
- MOGAT3 (monoacylglycerol O-acyltransferase 3)
- MYO9A (myosin IXA)
- MYO9B (myosin IXB)
- PCYT1A (phosphate cytidylyltransferase 1A, choline)
- PDZD8 (PDZ domain containing 8)
- PGS1 (phosphatidylglycerophosphate synthase 1)
- PITPNM1 (phosphatidylinositol transfer protein membrane associated 1)
- PLCB1 (phospholipase C beta 1)
- PLCB2 (phospholipase C beta 2)
- PLCB3 (phospholipase C beta 3)
- PLCB4 (phospholipase C beta 4)
- PLCD1 (phospholipase C delta 1)
- PLCD3 (phospholipase C delta 3)
- PLCD4 (phospholipase C delta 4)
- PLCE1 (phospholipase C epsilon 1)
- PLCG1 (phospholipase C gamma 1)
- PLCG2 (phospholipase C gamma 2)
- PLCH1 (phospholipase C eta 1)
- PLCH2 (phospholipase C eta 2)
- PLCZ1 (phospholipase C zeta 1)
- PLEKHM1 (pleckstrin homology and RUN domain containing M1)
- PLEKHM1P1 (pleckstrin homology and RUN domain containing M1 pseudogene 1)
- PLEKHM3 (pleckstrin homology domain containing M3)
- PLPP1 (phospholipid phosphatase 1)
- PLPP2 (phospholipid phosphatase 2)
- PLPP3 (phospholipid phosphatase 3)
- PNLIP (pancreatic lipase)
- PNLIPRP1 (pancreatic lipase related protein 1)
- PNLIPRP2 (pancreatic lipase related protein 2 (gene/pseudogene))
- PNLIPRP3 (pancreatic lipase related protein 3)
- PNPLA2 (patatin like domain 2, triacylglycerol lipase)
- PNPLA3 (patatin like domain 3, 1-acylglycerol-3-phosphate O-acyltransferase)
- PNPLA4 (patatin like domain 4, phospholipase and triacylglycerol lipase)
- PRKCA (protein kinase C alpha)
- PRKCB (protein kinase C beta)
- PRKCD (protein kinase C delta)
- PRKCE (protein kinase C epsilon)
- PRKCG (protein kinase C gamma)
- PRKCH (protein kinase C eta)
- PRKCI (protein kinase C iota)
- PRKCQ (protein kinase C theta)
- PRKCZ (protein kinase C zeta)
- PRKD1 (protein kinase D1)
- PRKD2 (protein kinase D2)
- PRKD3 (protein kinase D3)
- RACGAP1 (Rac GTPase activating protein 1)
- RAF1 (Raf-1 proto-oncogene, serine/threonine kinase)
- RAPGEF2 (Rap guanine nucleotide exchange factor 2)
- RASGRP1 (RAS guanyl releasing protein 1)
- RASGRP2 (RAS guanyl releasing protein 2)
- RASGRP3 (RAS guanyl releasing protein 3)
- RASGRP4 (RAS guanyl releasing protein 4)
- RASSF1 (Ras association domain family member 1)
- RASSF5 (Ras association domain family member 5)
- ROCK1 (Rho associated coiled-coil containing protein kinase 1)
- ROCK2 (Rho associated coiled-coil containing protein kinase 2)
- SGMS1 (sphingomyelin synthase 1)
- SGMS2 (sphingomyelin synthase 2)
- SNTG1 (syntrophin gamma 1)
- STAC (SH3 and cysteine rich domain)
- STAC2 (SH3 and cysteine rich domain 2)
- STAC3 (SH3 and cysteine rich domain 3)
- TNS2 (tensin 2)
- TRPC3 (transient receptor potential cation channel subfamily C member 3)
- TRPC6 (transient receptor potential cation channel subfamily C member 6)
- TRPC7 (transient receptor potential cation channel subfamily C member 7)
- UNC13A (unc-13 homolog A)
- UNC13B (unc-13 homolog B)
- UNC13C (unc-13 homolog C)
- VAV1 (vav guanine nucleotide exchange factor 1)
- VAV2 (vav guanine nucleotide exchange factor 2)
- VAV3 (vav guanine nucleotide exchange factor 3)
